Organism: Homo sapiens
Source: Harmonizome dataset COSMIC Cell Line Gene CNV Profiles
Set type: cell line
Association: gene-cell line associations by copy number variation of gene across cell lines
Measurement: copy number variation by microarray

High copy number (6):
LINC00417 ANKRD20A9P ANKRD26P3 LINC00442 RNU6-52P TUBA3C

Low copy number (1):
CNTNAP3B

Set: MZ7-MEL
